Organism: Mus musculus
Source: NCI-Nature Pathway Interaction Database, Enrichment Map gene sets
Note: members projected from human orthologs

Genes (42):
- Foxp3 (forkhead box P3)
- Gata3 (GATA binding protein 3)
- Pparg (peroxisome proliferator activated receptor gamma)
- Junb (jun B proto-oncogene, AP-1 transcription factor subunit)
- Ctla4 (cytotoxic T-lymphocyte-associated protein 4)
- Batf3 (basic leucine zipper transcription factor, ATF-like 3)
- Egr2 (early growth response 2)
- Il5 (interleukin 5)
- Csf2 (colony stimulating factor 2 (granulocyte-macrophage))
- Cdk4 (cyclin dependent kinase 4)
- Rnf128 (ring finger protein 128)
- Egr3 (early growth response 3)
- Dgka (diacylglycerol kinase, alpha)
- E2f1 (E2F transcription factor 1)
- Nfatc3 (nuclear factor of activated T cells, cytoplasmic, calcineurin dependent 3)
- Ikzf1 (IKAROS family zinc finger 1)
- Ptgs2 (prostaglandin-endoperoxide synthase 2)
- Casp3 (caspase 3)
- Slc3a2 (solute carrier family 3 (activators of dibasic and neutral amino acid transport), member 2)
- Cblb (Cbl proto-oncogene b)
- Itch (itchy, E3 ubiquitin protein ligase)
- Ifng (interferon gamma)
- Ptprk (protein tyrosine phosphatase receptor type K)
- Ptpn1 (protein tyrosine phosphatase, non-receptor type 1)
- Egr4 (early growth response 4)
- Fos (Fos proto-oncogene, AP-1 transcription factor subunit)
- Irf4 (interferon regulatory factor 4)
- Nfatc2 (nuclear factor of activated T cells, cytoplasmic, calcineurin dependent 2)
- Tbx21 (T-box 21)
- Nfatc1 (nuclear factor of activated T cells, cytoplasmic, calcineurin dependent 1)
- Egr1 (early growth response 1)
- Il4 (interleukin 4)
- Maf (MAF bZIP transcription factor)
- Il2ra (interleukin 2 receptor, alpha chain)
- Il2 (interleukin 2)
- Fasl (Fas ligand)
- Fosl1 (fos-like antigen 1)
- Jun (Jun proto-oncogene, AP-1 transcription factor subunit)
- Cd40lg (CD40 ligand)
- Prkcq (protein kinase C, theta)
- Tnf (tumor necrosis factor)
- Pou2f1 (POU domain, class 2, transcription factor 1)

Pathway: Calcineurin-regulated NFAT-dependent transcription in lymphocytes
